Gene set: Ferroptosis
Species: Danio rerio
Database: FishEnrichr library KEGG 2019
Set type: genes taking part in a curated pathway

Genes (45):
- sat1a.2 (spermidine/spermine N1-acetyltransferase 1a, duplicate 2)
- acsl6 (acyl-CoA synthetase long chain family member 6)
- gpx4a (glutathione peroxidase 4a)
- pcbp2 (poly(rC) binding protein 2)
- gpx4b (glutathione peroxidase 4b)
- slc3a2a (solute carrier family 3 member 2a)
- si:ch211-254p10.2 (si:ch211-254p10.2)
- slc39a14 (solute carrier family 39 member 14)
- atg5 (ATG5 autophagy related 5 homolog (S. cerevisiae))
- ncoa4 (nuclear receptor coactivator 4)
- vdac3 (voltage-dependent anion channel 3)
- slc39a8 (solute carrier family 39 member 8)
- acsl5 (acyl-CoA synthetase long chain family member 5)
- tp53 (tumor protein p53)
- hmox1b (heme oxygenase 1b)
- acsl3a (acyl-CoA synthetase long chain family member 3a)
- cybb (cytochrome b-245 beta chain)
- vdac2 (voltage-dependent anion channel 2)
- lpcat3 (lysophosphatidylcholine acyltransferase 3)
- atg7 (ATG7 autophagy related 7 homolog (S. cerevisiae))
- slc7a11 (solute carrier family 7 member 11)
- map1lc3a (microtubule-associated protein 1 light chain 3 alpha)
- cp (ceruloplasmin)
- fth1a (ferritin heavy chain 1a)
- map1lc3b (microtubule-associated protein 1 light chain 3 beta)
- fthl27 (ferritin, heavy polypeptide-like 27)
- zgc:158423 (zgc:158423)
- acsl4b (acyl-CoA synthetase long chain family member 4b)
- acsl4a (acyl-CoA synthetase long chain family member 4a)
- tfr1a (transferrin receptor 1a)
- slc40a1 (solute carrier family 40 member 1)
- sat2b (spermidine/spermine N1-acetyltransferase family member 2b)
- slc3a2b (solute carrier family 3 member 2b)
- sat1a.1 (spermidine/spermine N1-acetyltransferase 1a, duplicate 1)
- gclm (glutamate-cysteine ligase, modifier subunit)
- acsl1b (acyl-CoA synthetase long chain family member 1b)
- tfa (transferrin-a)
- slc11a2 (solute carrier family 11 member 2)
- gss (glutathione synthetase)
- map1lc3c (microtubule-associated protein 1 light chain 3 gamma)
- gclc (glutamate-cysteine ligase, catalytic subunit)
- steap3 (STEAP family member 3, metalloreductase)
- acsl3b (acyl-CoA synthetase long chain family member 3b)
- acsl1a (acyl-CoA synthetase long chain family member 1a)
- hmox1a (heme oxygenase 1a)
